Gene list: C complex spliceosome
Species: Homo sapiens
Database: Harmonizome dataset CORUM Protein Complexes
Link: http://mips.helmholtz-muenchen.de/genre/proj/corum/complexdetails.html?id=1181
Set type: protein complex
Association: protein-protein complex associations from curated complexes
Measurement: association by literature curation

Genes (80):
- ALYREF (Aly/REF export factor)
- AQR (aquarius intron-binding spliceosomal factor)
- CACTIN (cactin, spliceosome C complex subunit)
- CDC40 (cell division cycle 40)
- CDC5L (cell division cycle 5 like)
- CRNKL1 (crooked neck pre-mRNA splicing factor 1)
- CWC15 (CWC15 spliceosome associated protein)
- CWC22 (CWC22 spliceosome associated protein)
- CWC27 (CWC27 spliceosome associated cyclophilin)
- DDX23 (DEAD-box helicase 23)
- DDX41 (DEAD-box helicase 41)
- DDX5 (DEAD-box helicase 5)
- DHX35 (DEAH-box helicase 35)
- DHX38 (DEAH-box helicase 38)
- DHX8 (DEAH-box helicase 8)
- EFTUD2 (elongation factor Tu GTP binding domain containing 2)
- EIF4A3 (eukaryotic translation initiation factor 4A3)
- ESS2 (ess-2 spliceosome associated protein)
- FRG1 (FSHD region gene 1)
- GPATCH1 (G-patch domain containing 1)
- HNRNPA1 (heterogeneous nuclear ribonucleoprotein A1)
- HNRNPA2B1 (heterogeneous nuclear ribonucleoprotein A2/B1)
- HNRNPA3 (heterogeneous nuclear ribonucleoprotein A3)
- HNRNPC (heterogeneous nuclear ribonucleoprotein C)
- HNRNPF (heterogeneous nuclear ribonucleoprotein F)
- HNRNPH1 (heterogeneous nuclear ribonucleoprotein H1)
- HNRNPK (heterogeneous nuclear ribonucleoprotein K)
- HNRNPM (heterogeneous nuclear ribonucleoprotein M)
- HNRNPR (heterogeneous nuclear ribonucleoprotein R)
- HNRNPU (heterogeneous nuclear ribonucleoprotein U)
- ISY1 (ISY1 spliceosome associated protein)
- LSM2 (LSM2 homolog, U6 small nuclear RNA and mRNA degradation associated)
- LSM3 (LSM3 homolog, U6 small nuclear RNA and mRNA degradation associated)
- MAGOH (mago homolog, exon junction complex subunit)
- MTREX (Mtr4 exosome RNA helicase)
- PABPC1 (poly(A) binding protein cytoplasmic 1)
- PLRG1 (pleiotropic regulator 1)
- PNN (pinin, desmosome associated protein)
- PPIE (peptidylprolyl isomerase E)
- PPIL1 (peptidylprolyl isomerase like 1)
- PPIL3 (peptidylprolyl isomerase like 3)
- PPWD1 (peptidylprolyl isomerase domain and WD repeat containing 1)
- PRP4K (pre-mRNA processing factor kinase PRP4K)
- PRPF19 (pre-mRNA processing factor 19)
- PRPF6 (pre-mRNA processing factor 6)
- PRPF8 (pre-mRNA processing factor 8)
- RALY (RALY heterogeneous nuclear ribonucleoprotein)
- RBM22 (RNA binding motif protein 22)
- RBM8A (RNA binding motif protein 8A)
- RBMX (RNA binding motif protein X-linked)
- SART1 (spliceosome associated factor 1, recruiter of U4/U6.U5 tri-snRNP)
- SF3A1 (splicing factor 3a subunit 1)
- SF3A2 (splicing factor 3a subunit 2)
- SF3A3 (splicing factor 3a subunit 3)
- SF3B1 (splicing factor 3b subunit 1)
- SF3B2 (splicing factor 3b subunit 2)
- SF3B3 (splicing factor 3b subunit 3)
- SLU7 (spliceosome associated SLU7)
- SNRNP200 (small nuclear ribonucleoprotein U5 subunit 200)
- SNRNP40 (small nuclear ribonucleoprotein U5 subunit 40)
- SNRPA1 (small nuclear ribonucleoprotein polypeptide A')
- SNRPB (small nuclear ribonucleoprotein polypeptides B and B1)
- SNRPB2 (small nuclear ribonucleoprotein polypeptide B2)
- SNRPD1 (small nuclear ribonucleoprotein D1 polypeptide)
- SNRPD2 (small nuclear ribonucleoprotein D2 polypeptide)
- SNRPD3 (small nuclear ribonucleoprotein D3 polypeptide)
- SNRPE (small nuclear ribonucleoprotein polypeptide E)
- SNRPF (small nuclear ribonucleoprotein polypeptide F)
- SNRPG (small nuclear ribonucleoprotein polypeptide G)
- SNW1 (SNW domain containing 1)
- SRRM1 (serine and arginine repetitive matrix 1)
- SRRM2 (serine/arginine repetitive matrix 2)
- SRSF1 (serine and arginine rich splicing factor 1)
- SYF2 (SYF2 pre-mRNA splicing factor)
- SYNCRIP (synaptotagmin binding cytoplasmic RNA interacting protein)
- TFIP11 (tuftelin interacting protein 11)
- U2AF1 (U2 small nuclear RNA auxiliary factor 1)
- WDR83 (WD repeat domain 83)
- XAB2 (XPA binding protein 2)
- ZCCHC8 (zinc finger CCHC-type containing 8)
